# OAZ2

Organism: Homo sapiens
Source: Harmonizome dataset Pathway Commons Protein-Protein Interactions
Set type: interacting protein
Association: protein-protein associations from low-throughput or high-throughput protein-protein interaction data
Measurement: association by data aggregation

ornithine decarboxylase antizyme 2. The protein encoded by this gene belongs to the ornithine decarboxylase antizyme family, which plays a role in cell growth and proliferation by regulating intracellular polyamines. Expression of antizymes requires +1 ribosomal frameshifting, which is enhanced by high levels of polyamines. Antizymes in turn bind to and inhibit ornithine decarboxylase (ODC), the key enzyme in polyamine biosynthesis; thus, completing the auto-regulatory circuit. This gene encodes antizyme 2, the second member of the antizyme family. Like antizyme 1, antizyme 2 has broad tissue distribution, inhibits ODC activity and polyamine uptake, and stimulates ODC degradation in vivo; however, it fails to promote ODC degradation in vitro. Antizyme 2 is expressed at lower levels than antizyme 1, but is evolutionary more conserved, suggesting it likely has an important biological role. Studies also show different subcellular localization of antizymes 1 and 2, indicating specific function for each antizyme in discrete compartments of the cell. Alternatively spliced transcript variants have been found for this gene. [provided by RefSeq, Dec 2014] (NCBI Entrez Gene Database, 4947)

Genes (52):
- AZIN1 (antizyme inhibitor 1)
- E2F1 (E2F transcription factor 1)
- ELAVL1 (ELAV like RNA binding protein 1)
- HNF4A (hepatocyte nuclear factor 4 alpha)
- NRF1 (nuclear respiratory factor 1)
- OAZ1 (ornithine decarboxylase antizyme 1)
- ODC1 (ornithine decarboxylase 1)
- ONECUT1 (one cut homeobox 1)
- PSMA1 (proteasome 20S subunit alpha 1)
- PSMA2 (proteasome 20S subunit alpha 2)
- PSMA3 (proteasome 20S subunit alpha 3)
- PSMA4 (proteasome 20S subunit alpha 4)
- PSMA5 (proteasome 20S subunit alpha 5)
- PSMA6 (proteasome 20S subunit alpha 6)
- PSMA7 (proteasome 20S subunit alpha 7)
- PSMA8 (proteasome 20S subunit alpha 8)
- PSMB1 (proteasome 20S subunit beta 1)
- PSMB10 (proteasome 20S subunit beta 10)
- PSMB2 (proteasome 20S subunit beta 2)
- PSMB3 (proteasome 20S subunit beta 3)
- PSMB4 (proteasome 20S subunit beta 4)
- PSMB5 (proteasome 20S subunit beta 5)
- PSMB6 (proteasome 20S subunit beta 6)
- PSMB7 (proteasome 20S subunit beta 7)
- PSMB8 (proteasome 20S subunit beta 8)
- PSMB9 (proteasome 20S subunit beta 9)
- PSMC1 (proteasome 26S subunit, ATPase 1)
- PSMC2 (proteasome 26S subunit, ATPase 2)
- PSMC3 (proteasome 26S subunit, ATPase 3)
- PSMC4 (proteasome 26S subunit, ATPase 4)
- PSMC5 (proteasome 26S subunit, ATPase 5)
- PSMC6 (proteasome 26S subunit, ATPase 6)
- PSMD1 (proteasome 26S subunit, non-ATPase 1)
- PSMD10 (proteasome 26S subunit, non-ATPase 10)
- PSMD11 (proteasome 26S subunit, non-ATPase 11)
- PSMD12 (proteasome 26S subunit, non-ATPase 12)
- PSMD13 (proteasome 26S subunit, non-ATPase 13)
- PSMD14 (proteasome 26S subunit, non-ATPase 14)
- PSMD2 (proteasome 26S subunit ubiquitin receptor, non-ATPase 2)
- PSMD3 (proteasome 26S subunit, non-ATPase 3)
- PSMD4 (proteasome 26S subunit ubiquitin receptor, non-ATPase 4)
- PSMD5 (proteasome 26S subunit, non-ATPase 5)
- PSMD6 (proteasome 26S subunit, non-ATPase 6)
- PSMD7 (proteasome 26S subunit, non-ATPase 7)
- PSMD8 (proteasome 26S subunit, non-ATPase 8)
- PSMD9 (proteasome 26S subunit, non-ATPase 9)
- PSME1 (proteasome activator subunit 1)
- PSME2 (proteasome activator subunit 2)
- PSME3 (proteasome activator subunit 3)
- PSME4 (proteasome activator subunit 4)
- PSMF1 (proteasome inhibitor subunit 1)
- RB1 (RB transcriptional corepressor 1)

Link: http://www.ncbi.nlm.nih.gov/gene/4947
